MP_ABNORMAL_MICROTUBULE_ORGANIZING_CENTER_MORPHOLOGY
Mus musculus, MSigDB 2026.2.Mm, Mammalian Phenotype Ontology

any anomaly of the intracellular structure that can catalyze gamma-tubulin-dependent microtubule nucleation and that can anchor microtubules by interacting with their minus ends, plus ends or sides

Exact source: MP:0030942

Members (23):
- Cobl (cordon-bleu WH2 repeat)
- Cep250 (centrosomal protein 250)
- Gadd45a (growth arrest and DNA-damage-inducible 45 alpha)
- Cdk5rap2 (CDK5 regulatory subunit associated protein 2)
- Btrc (beta-transducin repeat containing protein)
- Cep152 (centrosomal protein 152)
- Brca1 (breast cancer 1, early onset)
- Klf14 (Kruppel-like transcription factor 14)
- Cpap (centrosome assembly and centriole elongation protein)
- Lats1 (large tumor suppressor)
- Chordc1 (cysteine and histidine rich domain containing 1)
- Dido1 (death inducer-obliterator 1)
- Pibf1 (progesterone immunomodulatory binding factor 1)
- Cep135 (centrosomal protein 135)
- Cdc25a (cell division cycle 25A)
- Lats2 (large tumor suppressor 2)
- Cetn1 (centrin 1)
- Tmem67 (transmembrane protein 67)
- Map9 (microtubule-associated protein 9)
- 2700049A03Rik (RIKEN cDNA 2700049A03 gene)
- Cav1 (caveolin 1, caveolae protein)
- Sass6 (SAS-6 centriolar assembly protein)
- Agfg1 (ArfGAP with FG repeats 1)
